Transcription factor: FOXQ1 (forkhead box Q1)
Species: Homo sapiens
Database: ChEA3 tissue library, all tissues
Content: genes co-expressed with the factor in samples of this tissue

Co-expressed genes (300):
C2CD4B, HSPA1A, CASP12, NUTM2F, SELE, SLC2A1, MFSD2A, APCDD1, RASGRP3, BTBD16, SOX18, ITM2A, SEMA4G, LRP5, APOLD1, PADI3, RAC1P5, DUSP9, S100P, DHRS2, ABCG2, NR4A1, FER1L4, AHSG, RP11-69M1.3,
HSPE1P8, HSPA12B, AC005779.2, NOTUM, SHANK3, FGFR3, ARHGAP23, RP11-6C10.1, EPS8L2, SEMA3G, ITIH2, AGRN, KLF5, SERPINF2, IGFBP1, ID3, APOB, TNFRSF21, ANKRD37, LAD1, BPIFB2, SP5, FGFR4, MST1P2, LY6D,
RMDN3, SOS1, GPC3, DNAJC27, AGT, DLL4, VWA1, STARD8, RNF43, A2M, MYCT1, UPK2, RP11-1110J8.1, RIPK4, SLC7A1, PLA2G2F, ADGRG6, PKP3, SERTAD2, RP11-193H5.2, ASGR2, ASGR1, SERPIND1, GPX2, PERP,
TF, SLC22A31, HES1, MYRF, ARHGEF16, MATN3, SACK1H, VSIG2, COL27A1, CAPN8, APOH, JUN, RP11-651P23.4, UPK1A, ABCC2, HLF, SNTB1, LSR, DNAJB4, SSH3, NKD1, UGT1A10, B3GNT3, ARFGEF2, TINAGL1,
KIAA2013, F2, TECPR2, LGALS3BP, RRBP1, C2, IGFBP7, TRNP1, EPHA2, RELN, AQP3, RIMKLB, LAMA5, AGMAT, AC019084.7, GPER1, EPS8L1, MROH6, RAET1G, TMEM45B, AJUBA, PLCD3, MST1R, PROC, GALNT18,
SLC30A1, AMBP, HNF4A, PCYT2, TOR4A, SMG1P2, SLC39A14, SLC17A9, SDC1, HSPH1, NOMO1, ITPR3, EPC1, MYH14, ITIH3, PTPRB, NOMO2, NHSL3, ASXL1, SERPINA5, APOM, PROM2, CFI, F5, ACTN4,
JUP, SMLR1, ARHGEF7, LAPTM4A, GPT2, SERINC2, MAST4, RPS6KA3, AXIN2, NUTM2G, KRT77, CCDC50, RP11-404G16.2, CAPNS2, TCFL5, SYT8, PIGZ, ABCC3, CRLF1, AC005077.14, CARD10, SERBP1P3, RNF128, RHBDF1, ROCK2,
PRSS22, AADACL2, RPL10P14, VWCE, RHOB, RGCC, CLDN1, ERBB3, AGFG2, RBCK1, NPAS2, TJP2, KCNJ8, TM9SF4, MST1, PPIAL4C, EPAS1, INF2, TACSTD2, TVP23C-CDRT4, PCSK9, KHNYN, C2orf72, CRYAA, NR0B2,
SH3BP4, DQX1, SOX17, SLC1A5, NEU4, RAB17, SLC38A2, C3, PRODH2, ETV4, SERPINA7, SLC39A7, LDLR, CBLC, TMBIM1, TRIM15, DSP, MET, SLC26A1, TRIP10, FERMT1, SLC12A7, PLXDC1, KLF4, SPATS2L,
EVPL, C4A, SERPINA12, SOAT2, ISM2, NECTIN2, POR, BCL2L1, GOLPH3, SLC13A5, SEC23A, CLDN4, C4B_2, CAPN1, STK24, SLC38A5, CYP2W1, IRAK1, CAMSAP3, SLC5A9, CEP170B, SERPINA1, CCDC183, SRC, KIF17,
ADGRF5, TNS4, MMP15, FOXP4, C5, BPIFC, MAL2, CP, UNC93A, STARD13, LASP1, FGL1, SERPINA11, BCAM, NID1, MGAT4B, UGT2B10, CHPF, GLUD1, PLXNB2, APOA2, PEG3, RTKN, CAPN12, FLNB,
HNF1A, CDC42EP1, ALS2CL, GJB3, GJB4, BMP4, SLC4A2, C1orf116, SHB, SREBF1, NIBAN2, PELO, RBMX2P3, IGF2, FXYD4, SPINT1, ENTREP2, LGR5, TNFRSF10D, CTNND1, CH507-42P11.8, CEMIP2, KRT19, GRHL3, HYAL1
